Gene set: NCIH1436 LUNG
Species: Homo sapiens
Database: Enrichr library Cancer Cell Line Encyclopedia
Set type: genes highly expressed in a cancer cell line relative to other lines
Resource: https://portals.broadinstitute.org/ccle/home

Genes (322):
MARCHF1, ACOT12, ACTL6B, ADGRV1, AK7, AK9, AKAP14, AMER3, AMH, ANO4, AP3B2, ARMCX4, ASB1, ASB16-AS1, ASCL1, ATCAY, ATF5, ATP6V1C2, ATRNL1, BEST3, BHLHE22, BUB3, C11orf65, CACNA1A, CACNA1B,
CALCA, CALCB, CBFA2T2, CBLN1, CBLN2, CCDC14, CCDC171, CCDC178, CCKBR, CDH8, CDK5R1, CDKAL1, CELF4, CELF5, CFAP92, CHGA, CHRM3, CLSTN2, CNGA4, CNTN2, CPA2, CPA5, CPEB3, CPNE4, CRABP1,
CRB1, CRHBP, CRTAC1, CRYBA2, CSRNP3, CXXC4, DCHS1, DCX, DDC, DDX25, DDX53, DEUP1, DGKB, DIRAS2, DLK1, DLX2, DLX5, DLX6, DMRTA2, DPP10, DPP6, DPYSL5, DRAXIN, DSCAM, DUSP8,
DYNC1I1, EBF3, ELAVL3, ELAVL4, EPCIP-AS1, EPHB1, ESPN, ESRRG, FAM13A, FAM222A, FBN3, FBXW7, FGF12, FGF14, FGF9, FLJ22184, FLJ37201, FRAS1, GABBR2, GAD2, GADD45G, GHRH, GLDN, GLT1D1, GNAO1,
GNAT3, GNG4, GNG8, GPR83, GRIP1, GRM8, H1-5, HEPACAM2, HES6, HMX2, HTATSF1, IGSF21, IGSF9, ILDR2, INO80E, INSC, INSM1, ISL1, KALRN, KCNC1, KCNG3, KCNH8, KCNMB2, KCNT2, KIF19,
KIF1A, KIF5C, KIT, KLHL1, KLHL12, KLHL32, KLK11, KLK12, KRT40, KRTAP3-1, KRTAP3-2, KRTAP3-3, LGALS8-AS1, LGSN, LHFPL1, LHFPL5, LINC00574, LINC00626, LINC01550, LOC100128288, LOC100130357, LOC100272228, LOC100287015, LOC100303728, LOC100505920,
LOC100506083, LOC100506798, LOC100506851, LOC100507244, LOC100507353, LOC100507462, LOC100652954, LOC145837, LOC147670, LOC148709, LOC150568, LOC283404, LOC283481, LOC283663, LOC284578, LOC284661, LOC285084, LOC285419, LOC388882, LOC400620, LOC440173, LOC643072, LOC653739, LOC728052, LURAP1,
MAEL, MAGEL2, MAPT, MBNL3, MCF2L2, MEG3, MEGF11, MEIG1, MIAT, MICAL2, MIR7-3HG, MORN5, MPPED1, MS4A8, MTURN, MYCL, MYO3A, NECAB1, NKAIN2, NKX2-1-AS1, NKX2-2, NMNAT3, NNAT, NOL4, NPM2,
NUDT9P1, NYAP2, PAK3, PAXBP1-AS1, PCDH17, PCDH8, PCDHA9, PCDHB13, PCDHB4, PCP4, PCP4L1, PCSK1, PCSK2, PDE6B, PDZD4, PFKFB2, PHYHIPL, PIN4, PLA2G3, PLD5, PMFBP1, PON1, POU3F2, PPM1E, PPP1R36,
PRDM13, PTPRZ1, RAB9B, RADX, RASGEF1B, RASSF6, RBFOX1, RHBDL3, RIMKLA, RIMS2, RIPPLY3, RLN1, RMI1, RNF183, RPS6KA6, RTL5, RTN1, RUNDC3A, S100Z, SALL3, SAXO5, SAXO6, SCG3, SCN1A, SCN2A,
SCN3A, SDK2, SEZ6L, SH3GL2, SHISA9, SILC1, SIX6, SLAMF8, SLC18A2, SLC25A53, SLC32A1, SLC35F4, SLCO1A2, SLITRK1, SMAD9, SNAP91, SNCAIP, SNHG28, SNORD114-3, SOX1, SOX11, SPHKAP, SPMIP6, SPOCK3, SRPK3,
ST18, ST8SIA3, STK32A, STK32C, STXBP5L, SVOP, SYNGR4, SYT14, SYT17, SYT4, TAFA1, TAFA4, TAGLN3, TAL2, TCEAL2, TCERG1L, TEKT2, THBS4, THSD7A, TIMD4, TMEM108, TMEM169, TMEM178A, TMEM270, TMEM31,
TMEM35A, TMEM74, TNNI3, TPRG1, TRIT1, TRMT9B, TRPM8, VIP, VWDE, WBP2NL, WIPF3, WNK3, ZBTB8B, ZCCHC12, ZCCHC18, ZMAT1, ZMAT4, ZNF347, ZNF491, ZNF611, ZNF678, ZNF713
